Organism: Homo sapiens
Source: GenCC gene-disease validity submissions

Genes (1):
- FRMD7 (FERM domain containing 7): definitive (x-linked, Ambry Genetics); strong (x-linked, Labcorp Genetics (formerly Invitae)) PMID:17013395 PMID:17397053; definitive (x-linked, G2P) PMID:16240070 PMID:17013395; strong (x-linked, PanelApp Australia) PMID:19072571 PMID:23406872

Disease: nystagmus 1, congenital, X-linked
Identifier: MONDO:0010693
